Relations of Homo sapiens TNMD in MSigDB transcription factor motif sets, through Pathway Commons

TNMD has its expression controlled by CEBPA; DBP; FOXA1; FOXA2; FOXD1; FOXO4; LEF1; MTF1; MYOD1; NR3C1; PDX1; POU2F1; SRF; STAT5A.